Disease: autosomal recessive nonsyndromic deafness 117
Species: Homo sapiens
Database: Rat Genome Database disease ontology annotations
Description: An autosomal recessive nonsyndromic deafness characterized by bilateral moderate-to-profound sensorineural deafness with onset in early childhood that has material basis in homozygous mutation in the CLRN2 gene on chromosome 4p15.
Identifier: DOID:0070671
Synonyms: autosomal recessive deafness 117; CLRN2-RELATED CONDITION; DFNB117; HEARING LOSS, AUTOSOMAL RECESSIVE 117
Parent terms: is a autosomal recessive nonsyndromic deafness
Evidence codes: IAGP association of genotype and phenotype

Genes annotated directly (1):
- CLRN2 (clarin 2): IAGP from ClinVar; IAGP from OMIM; IAGP from ClinVar PMID:25741868
